Organism: Caenorhabditis elegans
Source: GTRD 18.06
Method: at least one ChIP-seq meta-cluster of the factor in the promoter, -1000 to +100 bp from the transcription start site

Bound genes (407):
cpt-2, lig-4, F57F5.7, pcn-1, bag-1, W06H8.5, nhr-47, Y62F5A.12, C24G6.10, ins-39, F17E5.2, ekl-4, lgg-2, nosr-1, wwp-1, F59C6.18, hda-11, mrps-7, C01G10.9, F54D5.22, vps-51, K08B12.6, T19B4.9, ash-2, unc-108,
F38E11.14, C09E7.7, rpl-3, C04E7.t1, C28G1.t1, pfd-5, eef-2, C30C11.14, nasp-2, ttc-7, F55A11.10, Y82E9BR.30, dnj-28, F59C6.15, R12E2.18, tasp-1, twk-5, nra-2, eel-1, C34C12.2, C28G1.9, C51F7.4, C13G3.8, R12C12.8, F01D4.5,
F08G2.13, plrg-1, rps-15, sluh-7, F38E11.10, C01G10.10, pqbp-1.2, scc-2, tmem-107, icd-2, H09I01.2, F10E9.7, ppcd-1, F08G2.5, ctf-4, Y105C5A.1268, C52E4.8, F56F3.10, F55A11.13, C06A1.9, ftt-2, agt-2, rbd-1, F01G4.6, intk-1,
C01G10.7, lin-35, wrt-3, mrps-28, C49A9.10, mut-15, uncp-18, 21ur-13444, C48C5.6, cyn-10, dad-1, K07D4.2, cee-1, npp-8, spd-5, rps-26, sws-1, E02H1.1, cav-2, ska-3, rpl-35, wve-1, mdt-19, pqn-51, cest-5.1,
gly-5, dpm-3, F35D11.4, Y37A1B.335, srh-16, M03C11.3, F26F4.9, tomm-20, snr-4, dnj-13, rps-24, pdhk-2, gfm-1, ufd-3, W02H5.2, gmps-1, F09E5.3, C08F8.9, pph-4.1, rpn-3, F54E7.10, sre-23, W04C9.4, col-71, mig-5,
R166.2, rpl-12, rps-23, T19B4.8, E02D9.1, bop-1, T06C12.16, R06C1.4, F56G4.6, C04A11.t1, ecps-1, F32D8.5, ZK994.7, F47G6.t1, atx-2, lin-53, cept-2, hsp-60, mog-4, ndub-8, F44E5.5, C10F3.15, sls-2.4, F57A10.2, Y106G6H.16,
hsr-9, clsp-1, set-16, T13C5.6, 21ur-10927, swsn-3, C28G1.2, Y49F6B.2, mir-5549, drr-2, C54E4.10, F26G1.1, nrde-2, M02F4.t1, nol-56, spe-48, Y75B8A.31, K07C5.11, cct-1, usp-39, hsp-110, H01A20.4, rpb-11, rps-19, sip-1,
ska-1, lrpr-1, pabp-2, cyc-2.1, Y65B4BR.10, sor-3, F55A11.11, cpr-9, Y37A1B.337, rbm-25, F32D8.14, rfc-4, C45G9.2, spgt-1, mir-52, mrps-35, hex-3, rpr-1, F54C9.12, T23F6.3, ztf-7, nmad-1, ruvb-2, mppb-1, C01B10.9,
F17C11.15, K01G5.10, sco-1, scpr-1, T09F3.4, eef-1A.1, linc-78, cct-8, W06H8.16, C17C3.23, rpl-11.2, rpa-2, F38E11.9, xpo-7, ipla-6, fbxb-58, eas-1, pinn-1, haf-3, sec-15, uggt-1, tre-1, C52E4.14, Y82E9BR.27, F59C6.19,
atad-3, F46B6.15, K08F11.7, T07F10.3, syx-5, C13G3.6, F34H10.8, rpl-18A, F39B2.14, C48C5.t1, sec-61.G, F54D5.18, F44E5.4, Y37A1B.333, Y41D4A.4, egg-5, gcy-33, hat-1, B0464.6, micu-3, wshc-4, cpn-3, C26C6.12, tag-124, M02F4.t2,
dnsn-1, glel-1, F10E9.4, W02H5.11, Y82E9BR.3, spcs-2, F36A2.9, C17C3.22, dnj-9, rps-12, Y55F3AR.2, K11H12.13, K08F11.6, Y17G9B.5, 21ur-13616, ahsa-1, K12H4.5, pcaf-1, prp-19, kel-3, ZK994.t2, cnk-1, Y22D7AL.10, rict-1, npp-6,
Y57G11C.3, exos-9, mif-4, F13A7.14, egl-30, lin-54, fbxb-85, zfp-3, K10D2.5, rpl-37A, F36A2.7, mrg-1, rps-3A, sly-1, phm-2, iff-2, pifk-1A, F28D1.13, C14F11.14, C37A2.8, mir-354, B0464.9, K11H12.8, ekl-6, sup-35,
ears-2, C24G6.12, C24H12.4, thoc-5, ced-5, F57F5.t1, cdc-48.1, F54E7.11, ddp-1, larp-1, W05B2.8, F10E9.5, C47E8.4, hcp-6, dhhc-4, hsp-90, mrt-2, rom-4, F32E10.10, 21ur-13979, pbrm-1, F10E9.11, F25H9.7, W03C9.9, vps-72,
sas-4, Y37A1B.332, idhg-1, cdk-5, K11H12.12, lin-9, C53B4.3, T28F4.1, C07H6.2, F52D10.7, trap-3, mtcu-2, eelo-2, fib-1, F52D10.12, F21C10.3, Y94H6A.3, rpl-15, Y41D4A.6, cup-14, wbp-4, C45G9.11, C18A11.13, npp-18, 21ur-6245,
nspc-17, pptr-2, eif-3.C, eif-3.B, pfd-1, emb-1, cap-2, M02B7.2, wip-1, hach-1, cox-5A, F32D8.13, hrpu-2, Y38F2AR.16, akap-17A, Y24D9A.9, set-21, F56F3.11, sls-2.2, mlcd-1, pde-12, rpn-11, F44E5.14, rsl-24D1, W04D2.4,
C50B6.3, smu-1, rps-20, sec-61.B, let-630, algn-14, W01G7.4, C34C12.8, F57B10.17, ifet-1, his-37, AH9.7, Y37A1B.336, supr-1, gpap-1, ZK265.10, srpa-68, C51F7.3, C08F8.13, apb-1, F54D5.9, W02H5.17, Y48A6C.4, eef-1G, dnj-19,
Y43F8C.22, F54C9.14, rpl-7A, coa-3, Y105C5A.1272, Y24D9A.10, F55A11.1

Factor: sox-4 (Sex-determining region Y protein)
